regulation of gastrulation (GO:0010470)
Mus musculus, miEAA, GO Annotations indirect mature

microRNAs (17):
- mmu-miR-124-3p
- mmu-miR-146a-3p
- mmu-miR-146a-5p
- mmu-miR-149-5p
- mmu-miR-19b-3p
- mmu-miR-205-5p
- mmu-miR-223-3p
- mmu-miR-30e-5p
- mmu-miR-324-3p
- mmu-miR-340-5p
- mmu-miR-377-3p
- mmu-miR-466f-3p
- mmu-miR-466n-3p
- mmu-miR-467f
- mmu-miR-669m-3p
- mmu-miR-677-5p
- mmu-miR-9-5p
